hsa-miR-4477a
Homo sapiens, Harmonizome dataset TargetScan Predicted Nonconserved microRNA Targets

Link: http://www.targetscan.org/cgi-bin/targetscan/vert_70/targetscan.cgi?mirg=hsa-miR-4477a
Set type: microRNA
Association: target gene-microRNA associations predicted using nonconserved miRNA seed sequences
Measurement: association by computational motif search

Genes (684):
XAGE2 NAE1 CR2 RPL15 LMAN1 QTMAN CDK7 DEPDC7 ZNF540 WDR49 PPP2R2B VNN1 PRLR ZNF136 CEP290 CPQ RSPO4 ALG10B BSPH1 RBMX CTNNA2 CA2 MAGEC2 CYSLTR1 DDX54
C5orf34 PEX3 RBM34 ZNF431 SYAP1 SCEL GEM KIF11 PAGE2 CHST7 TMEM215 BRAF LOC100505549 TM4SF18 ZDHHC13 RUNX1 LRRC8D SLC25A15 SPICE1 TPBG WASHC4 ANKLE1 ENTPD1 ENPP3 USP36
KLHL32 THOC7 DHFR2 ZNF85 FAHD1 TWIST2 CASP12 TINF2 SERPINB13 CLTRN TRAPPC11 PTGR1 SLAMF7 STIL ZNF138 CCDC102A ANAPC5 CAPS2 PAGE2B ZNF655 SYCE3 ACADM ATP2A2 ACADL ALG10
TLCD4-RWDD3 OR51E1 PF4V1 PSIP1 RBM3 PAGE5 ZNF675 TGFB2 CORIN FYRD1 ZFP62 PRSS33 ZNF74 OMD RCOR3 KRTAP4-1 SNX19 ZNF326 DNAH9 SS18L1 MS4A12 C11orf16 ALDH1A1 MSRB3 WFDC8
CATSPERT RFX3 DOCK4 CFAP95 ZNF800 KLHL1 FAM50B TRDN OXNAD1 BRI3BP CYSLTR2 SULT6B1 RNFT1 PRDM2 RBM19 DNAJB3P SOWAHC NPVF CNNM1 NR0B1 TOPBP1 SIGLEC10 PTH2R IKBIP GDAP2
FAM220A ABCB5 CYP3A4 E2F5 KLRF1 HOXA13 SH2D1B RBM41 WIPF3 DCAF8L1 SYT16 ZNF718 LAMP3 CNOT7 NEU3 LIPT1 RGPD5 NBEAL1 PCDHB6 ZNF479 IQCJ NR5A2 RGPD6 RCHY1 DNAJC21
SLCO1B1 PALMD MDFIC AOPEP KLC4 ARHGAP24 MINDY3 TMEM14EP CHD7 PLEKHA7 LIN9 C5orf47 XG CKAP2L PAK2 CSHL1 ZNF195 GATC SDHAF3 SSR3 PCLO TACO1 NDUFB5 PI4K2B CFHR3
CCDC122 TMEM8B USH2A PEX2 C8orf34 ZNF112 SFTPA1 STK3 GCSAM BRMS1L MCTP2 ZNF681 TNFAIP3 ABCE1 ANKRD10 GIPC2 EIF4E2 PRRX1 SMC5 PIK3C2A ST18 USP44 AFG3L2 ZBED8 NCAPH
TCFL5 FAM161A MMP12 SPCS2 ADAM21 ALG2 SYT10 FUBP3 ADH4 CRIPTO YIPF4 CFAP300 UQCRFS1 LRCH2 S100Z DCAF12L1 RSF1 GPR137C UTP15 MRPL33 IL5 ADGRA3 HGF UBL5 PLA2R1
GNPDA2 CTH SPATS2L MRPL58 ZNF92 EEA1 RMDN1 TAF9 MSH2 ZNF621 PGCKA1 GDF10 SLAIN1 PGGT1B WDR89 FASTKD5 ATR ZNF254 ZNF90 SATB1 AMDHD1 TIA1 C14orf119 NADK2 OGT
PKD2L2 USP25 CFHR4 MAPKAPK5 ATAD2 EPHA10 MEIOC KNG1 GDF6 RDM1 KLHL17 PTPRR SLC7A2 GINS1 NDUFA2 NUP62CL HDIP1 DPH3 INSL6 FAM24A IL22RA2 FRMD4B LCP1 ITGB3BP CELF2
ESX1 ZNF43 RPL22L1 RALGAPA1 H2BC12 NARS1 PRTG MTMR10 PIGY CAD MYCT1 ACE2 RBBP6 ARHGAP32 SSTR1 RPGR EZH1 BIVM BCHE RASAL2 TOM1L1 SON TXNRD3 NIBAN1 PTGER2
LOC100130357 CFAP68 NELL2 UXS1 OR2H1 GPKOW BAG5 ZBTB1 SYPL1 MED31 TUBD1 SNRNP200 IGSF11 YAF2 SLC31A2 EBF2 FCF1 ABCD4 GFRAL DDHD2 AHI1 NOTCH2 SLC25A24 TMBIM1 SRBD1
USP15 SERF2 ZNF674 DNAH7 NDC1 SLC35A3 PTGER3 LONRF2 NAP1L1 ADAM18 ASXL3 KRT23 SCAF8 ZNF438 SAT1 LRRFIP1 MACIR SHB LMNB1 STX12 C14orf39 PPAT STX17 HOXD8 HTATIP2
CDO1 ZNF260 GNAI3 CDC73 VPS13B SLC6A14 UGT8 POLR2D RPS6KC1 GLYATL1 ST8SIA1 ANGPTL1 ANKRD26 CAMK2D SLC46A3 TGFA CFAP69 GLIPR1L1 IL17F GOLPH3 UVSSA RAB28 NKAIN2 MLF1 CCP110
OTUD4 APC PCDHB12 FMR1 HORMAD1 MBD2 DNAJB7 MARF1 CDH12 PLIN1 GNA12 ZNF98 FGD6 SEMA3C KCND2 SNRPD1 EML4 CEP135 NEK3 HACD2 EEIG2 DENND1B FAM177A1 RNF103-CHMP3 TLCD4
FRK PMP2 PCDHB7 BTN2A2 SLC16A9 UBXN2A LCA5 ST8SIA4 SLC25A16 CIT ANXA8L1 SCYL3 DGKI TFPI PCDHB13 POT1 SP1 SPCS3 ZCRB1 HEY2 UBE2K ABI1 PDE4D CCDC93 LRRC27
BRAP CHMP3 FAS ACER3 DAW1 ZNF396 ZNF268 LRP12 OXGR1 RNF10 ANXA8 TMEM184C SLC66A1LP N4BP1 ALG13 HEATR5A VPS35 HSD17B12 SGCB AASDHPPT SANBR GPR158 SGPL1 MPHOSPH9 ZNF611
PNISR TAF9B ATAD5 ZNF711 MAPK6 ASH1L BAG4 C9orf72 SLITRK2 PROSER2 CLDND1 C9orf40 VCF2 NIBAN3 TMEM202 IFRD1 CDK13 NDUFAF4 CKMT2 POMP BEST1 PLEKHA1 HARS2 MIMS2 TMEM14C
FAR1 BBS5 RHOBTB3 KLK8 PKIA CST11 MLIP ZNF277 TIPE3 SLC6A16 IPO11 SNCA KLK11 ZC3H11A KIF14 U2AF1L4 ABCA12 NUP43 TEDDM1 GCA ASB5 SRD5A3 INTS6L SH3BP5 TRMT1L
SMURF2 CFAP97 TAF5L BMPR1B GK2 APLP2 ZNF561 NCKAP1 CSN1S1 SLC35B1 MIPOL1 CEP170 TMEM254 SEC22A MACF1 PDGFC CMKLR2 CEP57L1 SLC13A1 DNAJC24 SEPTIN2 GDF9 GPR156 ESYT2 EDIL3
ZKSCAN1 CNTN6 MICAL2 KRABD4 MARCHF7 YTHDC2 ENPEP PLA2G3 CATSPER2 SERPINB4 VAV3 DYNLT3 TRPC1 THOC2 CRISPLD1 SERPINB3 MEIS2 PPP6C F11R ABHD13 ZNF493 MIP MEPE ZNF639 KBTBD8
DUSP21 UBE2H SLC27A6 RNASE11 IGF2BP3 MIER3 ABCC9 SLC10A7 ZNF780B RTN4IP1 SERF1A SERF1B PRNP PRND LBR LRATD2 MAN1A1 PABPC4L ACLY NFE2L3 ZSCAN12 CISD1 PIGS ZC3HAV1L G6PC2
STK32B RRAGD EIF3J ZNF644 EEF1AKMT2 LGALSL NXPE3 DNAJC25 ODF1 RNF6 LARP7 FSD1 AKIRIN1 POC1B-GALNT4 TRMT10A RNF168 PCMTD1 TNPO1 GALNT4 TSHR ASB11 AKTIP TSEN2 CNR1 ZUP1
API5 ANKRD17 SP4 GALK2 C4orf51 AKIP1 LNX2 CALCRL RRM2 MIB1 SPRED1 PTPRE ZNF257 RBM25 PLAT GLRB AUTS2 UTS2B BAIAP2L1 WASHC2C WFDC6 WASHC2A REST SOX6 ZNF576
CFHR5 TMPRSS11D PIGW STX3 RBM12B GHR DDX49 LIN7C ZNF596 TRIM64 DIS3 MCHR2 TGDS EGLN1 EIF2S1 IL32 TMCO1 FOXN2 OR7A5 CYP24A1 HMGB2 SYS1 ZNF83 LPAR1 DUS4L
SP100 UGT1A7 EMB PRP4K PTH2 FAM133A UGT1A6 CAVIN2 UGT1A5 AMMECR1 UGT1A4 CASP7 NLGN4Y BACE1 UGT1A9 BRD2 SYT13 UGT1A1 RIPPLY2 EIF4G3 SCN7A UGT1A10 ESCO1 MPHOSPH6 TMEM43
HEMGN TRIM64B TYW3 TRIM24 TXLNB DNAH14 CTNNB1 UGT1A3 UGT1A8
